Organism: Drosophila melanogaster
Source: FlyEnrichr library GO Molecular Function 2018
Set type: genes annotated to a Gene Ontology molecular function

Genes (14):
ash1, ash2, CG10931, CG14282, CG33060, CG3515, Dpy-30L1, Dpy-30L2, Lpt, Rtf1, Set1, trr, trx, Wdr82

Gene list: histone methyltransferase activity (H3-K4 specific) (GO:0042800)
